Ateline gammaherpesvirus 3: curated Gene Ontology annotations
Source: UniProt-GOA
Evidence codes: IPI physical interaction

protein binding (molecular function, GO:0005515)
- Q9YJQ8 (Protein tio): enables, IPI with UniProtKB:P06239 PMID:16051843
